# SMN complex

Organism: Canis lupus familiaris
Source: Gene Ontology annotations
Aspect: cellular component
Evidence codes: IBA biological aspect of ancestor; IEA electronic annotation; ISS sequence or structural similarity

A protein complex that contains the survival motor neuron (SMN) protein and at least eight additional integral components, including the Gemin2-8 and Unrip proteins; the complex is found in the cytoplasm and in nuclear Gems, and is involved in spliceosomal snRNP assembly in the cytoplasm and in pre-mRNA splicing in the nucleus.

Genes annotated directly (3):
- GEMIN4 (gem nuclear organelle associated protein 4): part of, IEA; IBA
- GEMIN7 (gem nuclear organelle associated protein 7): part of, IEA
- SMN (survival motor neuron): part of, ISS; IBA

Genes annotated directly: part of, IBA; IEA (5):
- DDX20 (DEAD-box helicase 20)
- GEMIN2 (gem nuclear organelle associated protein 2)
- GEMIN5 (gem nuclear organelle associated protein 5)
- GEMIN6 (gem nuclear organelle associated protein 6)
- STRAP (serine/threonine kinase receptor associated protein)

Identifier: GO:0032797
Synonyms: SMN core complex; survival motor neuron complex
Parent terms: is a Sm-like protein family complex; part of SMN-Sm protein complex
